ZBTB40 (zinc finger and BTB domain containing 40)
Homo sapiens, ChEA3 tissue library, liver

Content: genes co-expressed with the factor in samples of this tissue

Co-expressed genes (300):
KDM5C, NAP1L4P1, ASXL1, ZNF160, PLEKHH1, SLC25A36, ZNF761, ZMYM3, GBF1, COL4A5, ACIN1, SLC1A3, COL4A6, LAMA1, MAGED4B, ATP2A2, TOP3B, VN1R51P, TBC1D3K, NRDC, IGSF3, ZNF614, RBM5, ANAPC4, AFP,
CCDC93, MOV10, BCORL1, SOS1, RP11-420K14.1, HSP90B1, FLRT3, NFRKB, ZNF558, PRSS46P, OTX2, HOOK3, GGTLC5P, S100A13, DRAXINP1, HNRNPA1P27, AK4, GGT3P, RFX6, PKDCC, CTPS2, RCBTB1, CXCL17, RPRM, LGI4,
GAS2L1P2, PDIA4, HSPA5, OFD1, TUT4, GGA3, SIPA1L1, MAGED1, BRD2, GPC3, SPINK1, JADE3, CAPRIN2, PTPRM, NR2C2, RAB15, HS6ST2, PGF, OR8Q1P, HYOU1, PI4KAP2, SLC7A6, EBF4, PPP4R3A, TBL1X,
FAM9A, ZNF432, FLRT2, MS4A18, CRELD1, SCMH1, LCN9, DOCK3, CASK, MIER3, SLC9A7, SMARCA1, CEACAM19, MOSPD1, SPINT1, PDIA6, YTHDC1, ZNF177, CDKL5, TMEM164, BTAF1, DUSP13B, UBA1, CLSTN3, CAPN12,
IHH, AFDN, MBD1, MIA-RAB4B, KDM6A, FOXJ3, TSC1, AC226119.4, NCBP3, PRDM10, TSPYL2, ZRANB3, CACHD1, MANF, ZFYVE26, SKP2, PDIA3, SYTL5, GOLGA3, SF3B1, KCND1, SSXP10, PLXNA3, ZNF211, CALR,
EWSR1, LIG3, PDCL3P4, WASH6P, FNBP4, RBM39, SEC31A, HNRNPA1P64, CNKSR1, PRKCSH, DNASE1, MYSM1, OCRL, ATXN7L3, ADD1, ZNF204P, P2RY6, SLC25A29, ZNF607, OOSP2, PWWP3B, DDB1, MERTK, DNAJB11, ZNF223,
MAST2, OCLN, RGPD6, AC078899.3, IGF2BP2, IGF2BP1, MAP3K9, AC013268.3, RALGAPB, GANAB, FYRD1, NINL, WASH5P, SALL4, SACK1F, ADCY6, HERC2, ABCA7, PRPF39, ZNF841, ATP9A, UBE2Q2, AKAP17A, HERC2P3, DDX42,
NKTR, CANX, KHNYN, TMEM50B, STX3, CH17-248H7.2, KLB, CNOT3, RCC2P6, PHF8, SLC9A6, ACAP3, DAGLA, SETD5, FAR1, WDR27, ZSCAN4, REEP1, DDX17, CLCN6, THOC5, CLDN18, ENTPD4, PRR14L, WASH2P,
H2AP, AP3D1, FAM220CP, GOLGA8A, LHFPL2, ZNF189, RPS6KA3, ZNF83, RP11-599B13.9, MIS12, TNFRSF10B, INTS3, CTD-2503O16.1, CTD-2331H12.5, MYO3A, STT3B, MSTO2P, RP5-1187M17.10, WSB1, RBM10, SYT6, TBC1D3B, AP1G2, ESRP1, NR6A1,
FAF2, ELP1, BRICD5, PI4KA, VN1R81P, ZNF445, KPNA3, HMGB3P31, ZFHX2, SUGP2, ZNF826P, TPM3P9, ERMP1, ZSCAN12P1, FAM219B, DPY19L3, RP11-417L14.1, EDA2R, TFCP2L1, IWS1, OVOL2, CPT1B, SCAP, CYMP, TNPO2,
TEP1, CCNL2, CCNJ, NEU1, RNF215, ALPK3, CBX3P6, GTF3C1, HEPH, SLC12A4, LL0XNC01-131B10.2, KDM3B, GRIPAP1, RAB17, MYO9A, GGA2, NEDD4L, ZNF525, RADX, EGFL8, ALOX15B, PAPOLA, ZSCAN29, HTT, FAM193B,
MANBA, ZNF711, FOXA1, DNAJC10, ZNF419, CUL7, BCAM, ANO9, BIN1, SUPT5H, MARCHF6, GRIP1, DCAF5, ZNF165, GGTLC3, CRELD2, ZNF391, MAPK8IP3, SRRM2, MED13L, POLI, MAP3K15, NEU3, ZNF415, ZNF592
